DNA geometric change (GO:0032392)
Mus musculus, miEAA, GO Annotations indirect mature

microRNAs (7):
mmu-miR-126a-5p, mmu-miR-142a-3p, mmu-miR-212-3p, mmu-miR-216a-5p, mmu-miR-216b-5p, mmu-miR-290a-5p, mmu-miR-292a-5p
